Gene set: sex determination
Species: Danio rerio
Database: FishEnrichr library Phenotype GeneRIF Predicted zscore
Set type: genes predicted for the term from their co-expression with genes already linked to it

Genes (85):
slc25a25a ift38 ahctf1 aspm cetn4 kif17 mid1ip1l eftud2 zp2.5 ofd1 cfap53 bmb aurkb zar1 bbip1 ttll3 amh ehd1b mkks cyp11a1.2 prok2 irag2 ift56 cnp cdkl1
fdx1b mustn1a ca15b elavl2 oc90 dnaaf4 racgap1 nusap1 pgr cyp11c1 ift88 slc2a10 cep72 gsdf odad3 sass6 esco2 dmrt1 dnaaf11 si:ch211-185a18.2 cdk2 piwil1 cpap cfap298 dtl
aurka brca2 nptx2a cc2d2a foxj1a dzip1l caprin2 mos aldh1a2 top2a tbp ttk ruvbl1 kif11 ahi1 hells casp2 map9 hmmr daw1 dazl unga ruvbl2 ncln ncaph
enpp2 buc cftr zp3 tmem67 plk1 stk36 sycp1 drc4 prmt6
